Phenotype: small alveolar lamellar bodies
Species: Mus musculus
Database: Mouse Genome Informatics, Mammalian Phenotype annotations of single-gene genotypes
Description: decreased size of the specialized secretory organelles found in the cytoplasm of type II pneumocytes and involved in the synthesis, secretion, and reutilization of pulmonary surfactant
Identifier: MP:0010889
Synonyms: decreased alveolar lamellar body size
Parent terms: is a abnormal alveolar lamellar body morphology

Genes whose perturbation gives this phenotype (7):
- Atg101 (autophagy related 101): Atg101<em1Nmz>/Atg101<em1Nmz> PMID:33296658
- Ccn2 (cellular communication network factor 2): Ccn2<tm1Kml>/Ccn2<tm1Kml> PMID:18213577
- Gyg1 (glycogenin 1): Gyg1<tm1a(KOMP)Wtsi>/Gyg1<tm1a(KOMP)Wtsi> PMID:33219378
- Hsd11b1 (hydroxysteroid 11-beta dehydrogenase 1): Hsd11b1<tm1Yko>/Hsd11b1<tm1Yko> PMID:12439781
- Mcrip1 (MAPK regulated corepressor interacting protein 1): Mcrip1<tm1(KOMP)Vlcg>/Mcrip1<tm1(KOMP)Vlcg> PMID:31240265
- Npc2 (NPC intracellular cholesterol transporter 2): Npc2<tm1Plob>/Npc2<tm1Plob> PMID:23843985
- Tmem38b (transmembrane protein 38B): Tmem38b<tm1Hta>/Tmem38b<tm1Hta> PMID:19515693
